mmu-miR-802-5p
Mus musculus, Enrichr library miRTarBase 2017

Set type: experimentally supported targets of a microRNA
Resource: http://mirtarbase.mbc.nctu.edu.tw/

Genes (15):
- Ago4 (argonaute RISC catalytic subunit 4)
- C3ar1 (complement component 3a receptor 1)
- Ca10 (carbonic anhydrase 10)
- Ccdc85a (coiled-coil domain containing 85A)
- Gpr146 (G protein-coupled receptor 146)
- Hnf1b (HNF1 homeobox B)
- Itga9 (integrin alpha 9)
- Krt222 (keratin 222)
- Lrig2 (leucine-rich repeats and immunoglobulin-like domains 2)
- Lsm6 (LSM6 homolog, U6 small nuclear RNA and mRNA degradation associated)
- Pgr (progesterone receptor)
- Tdrd1 (tudor domain containing 1)
- Utp23 (UTP23 small subunit processome component)
- Vps26b (VPS26 retromer complex component B)
- Zcchc18 (zinc finger, CCHC domain containing 18)
